Organism: Canis lupus familiaris
Source: Gene Ontology annotations
Aspect: biological process
Evidence codes: IEA electronic annotation

Genes annotated directly (2):
- ATF2 (activating transcription factor 2): involved in, IEA
- NPPC (natriuretic peptide C): involved in, IEA

Further genes annotated to more specific terms (1):
- SOX9 (SRY-box transcription factor 9)

GO term: growth plate cartilage chondrocyte differentiation
The process in which a chondroblast acquires specialized structural and/or functional features of a chondrocyte that will contribute to the growth of a bone. A chondrocyte is a polymorphic cell that forms cartilage.
Identifier: GO:0003418
Parent terms: is a chondrocyte differentiation involved in endochondral bone morphogenesis; part of growth plate cartilage development
Child terms with annotated genes: growth plate cartilage chondrocyte development (1)
